regulation of acute inflammatory response
Homo sapiens, Harmonizome dataset GO Biological Process Annotations 2023

Any process that modulates the frequency, rate, or extent of an acute inflammatory response. (Gene Ontology, GO_0002673)

Link: http://amigo.geneontology.org/amigo/term/GO_0002673
Set type: biological process
Association: gene-biological process associations from curated gene annotations
Measurement: association by literature curation

Genes (20):
- IL6ST (interleukin 6 cytokine family signal transducer)
- F12 (coagulation factor XII)
- PTGES (prostaglandin E synthase)
- NLRP3 (NLR family pyrin domain containing 3)
- ADAM8 (ADAM metallopeptidase domain 8)
- OSMR (oncostatin M receptor)
- DNASE1L3 (deoxyribonuclease 1L3)
- IL4 (interleukin 4)
- DNASE1 (deoxyribonuclease 1)
- APCS (amyloid P component, serum)
- INS (insulin)
- C2CD4B (C2 calcium dependent domain containing 4B)
- PLA2G2D (phospholipase A2 group IID)
- OSM (oncostatin M)
- FFAR2 (free fatty acid receptor 2)
- C2CD4A (C2 calcium dependent domain containing 4A)
- KLKB1 (kallikrein B1)
- GSTP1 (glutathione S-transferase pi 1)
- CREB3L3 (cAMP responsive element binding protein 3 like 3)
- IL6 (interleukin 6)
